cytokinesis (GO:0000910)
Mus musculus, miEAA, GO Annotations indirect mature

microRNAs (6):
- mmu-miR-1933-3p
- mmu-miR-3066-5p
- mmu-miR-340-5p
- mmu-miR-362-5p
- mmu-miR-434-3p
- mmu-miR-453
